Organism: Homo sapiens
Source: Harmonizome dataset DISEASES Text-mining Gene-Disease Association Evidence Scores
Set type: disease
Association: gene-disease associations from automated text-mining of biomedical literature
Measurement: association by text-mining

Genes (1403):
EPO, FTL, FTH1, PIGA, TF, HAMP, FANCD2, ST8SIA2, TFRC, FANCA, STX2, G6PD, FANCC, CYGB, EPOR, PKLR, HBB, RARS1, STX1A, ALB, ADAMTS13, PKM, SEC23B, HBG2, CD34,
HP, HBE1, HPR, CYB5A, HBD, FANCI, CBLIF, HBA1, CRP, CD55, CD59, ANK1, HBA2, ALAS2, BRIP1, FANCM, RPS19, CD4, IL3, TMPRSS6, SCN2A, FANCF, SLC11A2, SLC4A1, CFH,
CSF2, SPTB, THPO, CP, KLF1, ALPP, ALPG, ALPL, VWF, FANCL, CD46, FANCE, SLC19A2, JAK2, SAA1, CD79A, CYB5R3, HJV, TNF, EPB41, BRCA2, RHD, ITPA, IL6, RHCE,
FANCG, RAD51, HFE, RPL11, PGK1, RPS17, CFHR1, HLA-C, F3, SLX4, ABCB7, F2, ALAD, CSF3, RPS24, RPL35A, PTH, GPI, ACE, TCN2, RPL5, BRCA1, NT5E, FAAP24, PALB2,
GOT1, TFR2, FAN1, GBA1, GSR, GOT2, ALAS1, HEPH, SPTA1, RPS14, UROS, CD5, MPL, CD19, NAAA, SLC40A1, CDAN1, CD33, KRT84, USP1, FECH, IL2, TPI1, GPX1, CFHR3,
RHAG, GPX5, CBL, NCAM1, GPX4, GATA2, CUBN, RAD51C, LCAT, HK1, F8, B2M, CAT, RPS26, UBE2T, SOD2, MNX1, RAD18, PUS1, IFNA1, DECR1, EPB42, ANXA5, MTOR, KRT83,
ERCC4, MPO, CD7, WDR48, STRA13, KITLG, PFKM, HLA-A, SBDS, GLRX5, CABIN1, TP53, DKC1, GSS, CD38, MTR, SLC25A38, STOM, MUS81, GATA1, A4GALT, GYPA, THBD, ZFPM1, KEL,
B3GAT1, GGT1, ITGA2B, SH2D1A, DMTN, ATP4A, ADA, IL1B, INS, NFE2, ATP12A, FANCB, FAAP100, GDF15, SERPINC1, STX1B, CYB5R4, BMP6, FBXL20, CD52, BCL11A, LYZ, ACP3, RPS10, CYB5R5,
FLT3, CYB5R1, NPRL3, CR1, GAST, FUT4, CYB5R2, HMOX1, JAK1, LTF, IL2RA, CD47, PRF1, HIF1A, TOP1, ATM, TINF2, KRAS, AHSP, SFXN2, ITGB3, RPL26L1, CHEK1, RPL26, CD48,
IFNL3, TTR, IFNA2, ABO, AGO2, MB, YARS2, TPMT, DNAH8, DDX11L8, DDX11, MRE11, DGKE, MMACHC, ITGAM, C3, SLC46A1, ACO1, ASXL1, RUNX1, CD68, DCLRE1A, CEACAM8, TMEM14C, CFI,
SLC17A5, IBA57, C5, IGF1, IL11, CYBRD1, TERT, GRB2, GSTA1, MMD, CFB, MGAM, APEH, USE1, SFXN1, GSTA2, FASLG, GGT2P, AKT1, POMC, KLK3, GYPE, HBS1L, GSTA3, HRAS,
GSTA4, EPGN, HPX, DLL1, PIK3C2A, STAT3, CENPS, DHFR, OPLAH, RPS16, H2AX, NT5C3A, ERCC1, UNC13D, CSN1S1, MAN2A1, BOC, BCL2L1, TET2, TGFB1, MTHFR, GCG, PRDX2, NRAS, SCARB1,
FES, ADD2, IL10, CD36, TCN1, C5AR1, SCARB2, AK1, BCR, GYPC, MMUT, SFXN4, AFP, PRPS2, REN, RGMA, HBG1, PCNA, ANK2, RASA3, PROS1, IL1A, RPS26P6, TBX21, NDUFA5,
WT1, BCHE, RAD50, NOP10, CCL3, ATRIP, JPT1, BMP4, UGT1A1, F5, CUX1, SLC25A37, CFHR4, SHB, ICAM1, TOP3A, RPL7P32, ACO2, PPP2R3B, IREB2, ITGAE, BLM, GGNBP1, NPTN, ITGAD,
GZMB, FCGR3A, PRKN, PPBP, SAMHD1, ZBTB32, TNFRSF1B, CXCL8, SOX6, SMAD5, FOXP3, BRPF3, ISCA1, GNRH1, LDHA, CASP3, RPS29, MATK, EGLN2, CD22, ALDOA, HMBS, STEAP3, ABCG8, MAEA,
NPM1, MGP, RNF8, DNM2, TIA1, HBZ, CD58, CD40LG, PDGFRA, VEGFA, NUP98, MYB, CHIT1, GAPDH, IL1RN, PSMA7, EBF4, TALDO1, BLOC1S6, PTPRC, TCIRG1, PRPS1, LHX2, ERBB2, FLVCR1,
SEC23A, B3GALNT1, SRSF2, RPL35, SIRPA, ACHE, TERF1, CST3, SLC20A1, IVL, GSTT4, REV1, HBQ1, GSTT1, UBE2H, CPOX, XPA, H2BC13, ADD3, DNTT, EIF2AK1, NHP2, PLG, EGFR, HLA-DRB1,
UGT1A6, USP12, SST, UGCG, ZBTB16, SELP, LIG4, KIRREL3-AS3, IL6R, MIF, RPL36, LEP, SLC25A28, ATP6V0A2, SORD, CIAO1, RPIA, SPO11, IGHV4-39, APOLD1, RBMS2, NKX6-2, JUN, SNX5, GSTM1,
JAK3, FN1, FGF23, WRN, FABP9, USP46, INTS7, SPTAN1, STX11, KLF2, VCAM1, XPC, TNFRSF4, TAL1, PRTN3, RNF112, ITGAL, RPS28, CCL2, BCL6, CDA, GP9, FYB1, BLVRB, APLF,
CD163, NOS3, RARA, OR52A4P, RPL7, ABCG5, RPS25, CLEC11A, YARS1, PGD, DCT, TKT, IGKV1D-13, STAT5A, MMAA, RPS3, TXNL1, NPPB, CA2, FGF2, PARP1, LCN2, TTC7A, HOXD13, TSPO,
HUS1, ATP11C, KIT, SLC25A39, GPR156, SUCLA2, ANXA7, CSF1R, SMUG1, E2F8, GP1BA, RPS15, BMPR1A, ERCC2, F7, STAT1, LHB, LPL, SLC26A8, IDH2, CDIN1, TNFSF10, LCK, DDX42, USF2,
IDH1, RAB27A, PRKDC, TAP1, ELANE, TOPBP1, SMR3B, ENO2, SMAD4, USP42, RPL27A, TAF3, XRCC3, GAR1, SERPINF2, TNNT2, SLC19A3, SRC, MTRR, PUS3, SLC11A1, COX5A, PF4, CD24, ABCB10,
IGLV2-8, SLC28A3, OR4F29, PLAT, GET1, CD44, ATR, ATAD5, NPPA, ARHGEF3, MLH1, IL7R, CDH3, KCTD6, OR2T33, SUMF2, PER1, RPL15, HDAC9, FIP1L1, PRKG1, CFHR2, THY1, MIXL1, OR51V1,
HOXB4, ETV6, OR52A5, OR51A1P, CCND1, TDO2, MVK, SEC24B, IGLV3-10, HOXA9, TMOD1, GLS2, VHL, GFI1B, ASRGL1, GATA3, C8B, LPIN2, CDKN2A, PDXK, LTA, POT1, HLA-B, MLX, EZH2,
GPR132, EGLN3, GDF11, HPRT1, U2AF1, SLC26A7, SMIM3, RAD51AP1, TMOD3, ICMT, MYSM1, EGOT, TLR4, CHL1, AK2, RPLP2, GMPS, LRP2, CXCL10, TP73, B3GALT4, TYMS, UBE2D1, RNF168, PRKAG1,
CREG1, ADD1, MDS2, RPL36AL, ATP7A, GFI1, PPIG, SEM1, TNFRSF1A, LMBRD1, APOB, CYP2E1, PIDD1, FTMT, IFNB1, ACKR5, APOH, SELE, JPH4, SAXO6, F9, TELO2, CLCN7, MDC1, DIABLO,
CR2, RIOK2, BAX, VAV1, TLR9, CHGA, BMP2, FLT1, RPL14, TRIM37, MYO5A, ISCU, CFHR5, SLC2A1, EXD2, TMED2, GHRL, CREB3L3, CCBE1, AQP1, SLC5A7, NCKAP1L, DPYD, PDGFRB, RDH11,
IFNG, NHS, SHPK, CLEC3A, SYP, OR10R2, LCMT2, HELQ, PCMT1, UMOD, PPCS, CLEC2B, DAXX, SACK1D, FLNA, PIGM, AICDA, ABCB6, FXN, SCAND1, AHR, GHRH, IL4, UMPS, LCA10,
LUC7L, HMGA2, SLC43A2, FAT2, OAT, GSPT1, CA1, ERVW-1, OSTC, HDAC7, OSGEP, RPS2, EGR1, MAF, PSG3, CD320, FEN1, CLEC10A, SFSWAP, TXN, LPA, HGS, PSTK, REV3L, RPTOR,
LAP3, SRY, CS, CSF3R, NCKAP5, SCAF4, XRCC2, ESR1, KL, MAD2L2, EIF3G, SLC28A2, ACTG1, FTCD, ABL1, ATP2B4, HSP90AA1, ITPRID2, FXYD5, OSTM1, RAD52, CASP8, PGF, TNS2, KIF5B,
COG2, ACVRL1, FOXG1, UROD, RAG1, RMI2, RET, GLB1, AMPD3, PRRC2A, AVP, BBX, RECQL, KTN1, PGA3, PGA4, SLC4A3, NDFIP2, CELSR3, EDN1, MBD1, FOXO3, CAMP, SCPEP1, KLRD1,
MEIS1, ALK, MIR145, THBS1, WIPF2, MX1, RPS21, MUSTN1, LIN37, RPL27, RPL23A, MTHFD1, AADAC, RPL39, RPL8, TSR2, RPS4X, SLC6A6, COG8, GGT6, GGTLC1, RPS6, LCTL, EMC10, PPP3R1,
UBA52, RPL19, RPS4Y1, PSG2, CMC2, SEC13, LSS, RPL38, RPS7, ERVFRD-1, RAI14, CATSPER2, RPL37, MCFD2, TUBB2B, UNC45A, RPL10A, PPP1R15B, RPL9, RPL31, RPL21, RHBDF1, MCM9, SERPINH1, ATCAY,
LBR, UBE2W, RNF144B, RPS15A, RPLP1, EME1, GGN, NHEJ1, ERCC8, RPL3, POLN, MTHFD1L, HACL1, RPL6, RPS23, GH2, PAPPA, RPL30, PIGH, SPEN, ACKR1, ZNF274, NOM1, FGB, NSG1,
CHMP1A, CSDE1, RPL12, BMP1, KIF20B, RMI1, TPK1, SCAPER, UIMC1, GGT5, RAD9A, SLC35G5, RPS20, EXO1, PGBD1, RECQL5, CSNK2A2, IPO4, RPL4, VTI1B, RPS19BP1, MDH2, GGT7, RPS27A, DNA2,
ATP4B, LIG1, SCO2, GH1, RPS18P12, RPS18, XRCC4, NEIL1, SLC5A6, SPHAR, SACK1H, GGNBP2, B3GNT3, MID1, UBE2N, CGA, PSMB3, RPL7A, CTBP1, ROMO1, ENY2, DPM2, RPL29, RAD17, GALNT9,
NUDT9, CSNK2A1, FOLR1, RPL32, FGFBP1, DARS2, ZFP36L2, USP11, CFP, ELOVL2, MSH2, YIPF4, NPR1, ETV7, GUCY2C, PSMD14, SLC25A40, RPL34, TFE3, IRF1, SLC19A1, DFFA, TSR1, IGKV1D-42, ERCC6,
PIGC, FBXO3, TRNT1, ERCC5, CHEK2, USP9X, COPZ1, PLA2G2A, BPIFA1, SEMA7A, RPA1, CDK12, PIGP, SIL1, RAD51D, MARCHF8, PTGIR, GATM, RECQL4, AGBL4, PLPPR4, PJA1, MAPKAPK2, XRCC6, KLK12,
C2, OTP, KIF23, A1BG, PTGDR, SYCN, ADAM12, KIR2DL3, NEU2, AGGF1, INSL4, ESCO1, ACIN1, TIE1, EML1, MUC3A, STRC, STRCP1, ALDH2, PATJ, CDK10, LIN7A, ABAT, DCLRE1C, CES2,
WIPF3, SLC35A2, UBB, ALDH1L1, SDHAF1, ASPN, KNL1, CAND1, VCL, EBF1, MGAT4C, ENO3, ZC3H12D, PGP, C1R, RPS3A, TDP2, GPX3, ADK, BUB1, FDXR, ALDOC, ADH6, CDC27, H2BC26,
H2BC18, CTSC, H2BC1, H2BC5, H2BC9, OBSCN, PSMA1, GADD45GIP1, SCAI, IER3, BPGM, PGAM2, PRMT3, CHRD, ICAM4, TRMU, KCNN4, BCAT1, TUBA1A, B4GALT6, GLIS3, CSNK2B, CACNA2D3, PANK2, ZSCAN1,
PIN4, DHX36, DNMT1, CLPP, CIC, DOCK2, TAAR8, CLCN6, LAMA5, FLRT2, MC1R, SACS, PEX2, CYP1A2, VPS13A, ETHE1, DYRK3, CD37, PDE7B, PEPD, CSH1, TCF12, PPAN, C5AR2, FGF7,
MZF1, RPLP0, DUT, MAFF, CSH2, NDFIP1, OR3A1, TST, TCERG1, ID4, BCS1L, ACE2, HLCS, SLC34A1, GKN1, MMP25, GBA2, KHDRBS3, H2BC7, H2BC4, PIEZO1, RRM2B, FLOT2, IRAK2, NPTX2,
BACH1, PER2, MIR181C, ANGPT2, HLA-E, ETV1, ANGPT1, TRPC6, NMNAT3, CDIPT, RNF19B, CLSPN, GUSB, FOLR2, DGAT2L6, CHPF, MAGED2, TBX1, AHSG, OTOA, PSMA2, RBBP8, OAZ3, POLM, SNRPD1,
PTER, CT45A1, PMS2, SMARCA4, ATRX, LRBA, CBX3, BRAP, MSH6, COIL, ITGA2, SNN, BATF2, F10, FPGS, QDPR, PSPH, HTN3, MORF4, UNG, UNC5A, MPST, IKBKG, NBN, NCALD,
ZC3HC1, ALDOB, EIF2AK2, RREB1, FKBP4, FUT1, QPCT, RHBG, CAST, USP14, MCEE, PMS1, KAT6A, VPS45, AK7, ABCC8, CLCN5, VLDLR, TLR8, STEAP1, KLRC1, KCNJ11, CLASP2, IVD, NTHL1,
TPGS2, ECI1, ARID4A, PSMB8, DDN, TES, HMOX2, XDH, LMAN1, MMP17, CEACAM6, UNK, APRT, RBM23, B4GALT1, PSMG3, XPO1, BIN3, EPB41L1, PDZD2, MIR146A, PRODH, TRIM46, RBM15, EP400,
SLITRK1, GCLC, E2F6, PPP1R15A, LGALS12, NFRKB, CD28, POLG2, MAN1B1, MIR4315-2, MIR4315-1, PMM2, SERINC5, ANO1, MT-ATP8, DIAPH1, HAS1, THEM5, SP110, PTF1A, CLEC5A, ERAL1, IFNA10, DNAJC19, LIF,
RPN2, EPAS1, SRSF1, EVL, MDH1, HRK, ASL, ATG10, FHL2, BCAM, CDSN, SLC16A2, STAT4, C1S, ECI2, NPHS1, E2F5, ULK1, MOBP, MSN, TIGIT, TADA1, C3AR1, EDN3, RBMS1,
PPY, SLC25A4, TGFA, EMILIN1, SERPINA7, IL3RA, RAB20, PSAT1, OR10T2, APCS, TWNK, CYS1, CYP2C19, GBE1, NAA50, ITSN1, NSG2, SIX5, P4HB, PGAM1, TPH1, TCTA, EPHA8, S100A9, CES1,
CLC, STXBP2, RIPK4, ACP1, TRIO, GNAI1, GPT, MGMT, POLG, NCK1, DYNC1I2, HSPA1B, CUL3, GZMM, PLA2R1, SH3BP5, CXXC5, RAD51B, SMPD1, PAK2, LARS1, VEGFC, SLC25A20, ATP1A2, PKHD1,
G6PC1, FAM131C, KLRK1, LONP1, AAAS, NAT1, TAT, ELAVL3, TNFAIP2, KIR2DL2, CASD1, ACTL6A, UEVLD, HGD, MGAT3, COL1A2, CLDN2, ASPA, DOT1L, PREB, CDH11, PAK5, PDGFB, GLRA1, RRAS2,
AGER, RFXANK, IFNGR1, FSCN3, CYTIP, HPN, HSPB1, IGHJ6, DNMT3B, TMPRSS13, PLA2G1B, NUCLEOLIN, CA8, DNASE1L3, CADM1, GFM1, KIR3DL1, ATP6AP1, HERPUD1, GDF6, CD2, STAB2, FSCN2, MARS1, GNE,
BAG1, GAS6, F11, ARTN, RER1, KAT8, ID2, PLAU, ITCH, IL2RG, HOXD9, PON1, CELA2A, PHF12, TCHH, ITGA5, PDE4C, MPV17, AGT, CYP3A4, LAT, SHBG, IL4R, PTAFR, HLA-DMB,
ICAM3, IKBKB, POU3F4, NLRC4, HTRA2, DNAI1, AADACL3, PLAGL2, ITGA4, CENPE, ENGASE, PLD1, CTSA, NFIA, RBX1, PSMD4, UGT1A3, FLI1, MSH3, CDKN1A, ZBTB7A, NAT2, OGDH, UBR1, CHRM3,
PYCARD, ESPN, S100P, NFKBIA, ATP1A4, F12, IGF2, POLL, SNHG12, TPR, PPP3CB, NTF4, SRI, CRLF1, TOLLIP, ST6GALNAC1, BTC, EPHX1, ZFY, TFAM, PARP2, IL20RA, DDX53, PAX7, AURKAIP1,
PAPPA2, SIGIRR, WRAP73

Set: anemia
A reduction in the number of circulating erythrocytes or in the quantity of hemoglobin. (Experimental Factor Ontology, EFO_0004272)
